Organism: Danio rerio
Source: ZFIN single-gene phenotypes, by affected structure or process
Aspect: zebrafish anatomy

Genes whose perturbation gives this phenotype (12):
- abcc4 (ATP binding cassette subfamily C member 4 (PEL blood group)): (decreased length) abcc4<zf560/zf560> ZDB-PUB-190128-2
- bbs4 (Bardet-Biedl syndrome 4): (structure) AB/EKW + MO1-bbs4 ZDB-PUB-120111-20
- eys (EGF-like photoreceptor maintenance factor): (mislocalised) eys<rmc101/rmc101> (TL) ZDB-PUB-180728-4
- bbs5 (Bardet-Biedl syndrome 5): (disorganized) bbs5<uab22/uab22> (AB) ZDB-PUB-211202-8; (decreased thickness) bbs5<uab22/uab22> (AB) ZDB-PUB-211202-8
- gdf6a (growth differentiation factor 6a): (decreased thickness) gdf6a<s327/s327>; kj2Tg ZDB-PUB-200422-127; (morphology) gdf6a<s327/s327>; kj2Tg ZDB-PUB-200422-127; (decreased distribution) gdf6a<s327/s327>; kj2Tg ZDB-PUB-200422-127; 1 more
- rp1l1a (rp1 like 1a): (decreased thickness) rp1l1a<ua5017/ua5017> (AB) ZDB-PUB-201004-1
- ift80 (intraflagellar transport 80 homolog (Chlamydomonas)): (nucleus condensed) AB + MO1-ift80 ZDB-PUB-100309-25
- cep290 (centrosomal protein 290): (mislocalised) cep290<fh297/fh297> ZDB-PUB-190411-9
- ush2a (Usher syndrome 2A (autosomal recessive, mild)): (lysosome increased amount) ush2a<zf3378/zf3378> (AB) ZDB-PUB-200131-7
- pcare1 (photoreceptor cilium actin regulator 1): (decreased thickness) pcare1<rmc100/rmc100> ZDB-PUB-180628-8
- adgrv1 (adhesion G protein-coupled receptor V1): (mislocalised) adgrv1<rmc22/rmc22> (AB) ZDB-PUB-230628-53
- prickle1a (prickle homolog 1a): (disorganized) WT + MO2-prickle1a ZDB-PUB-130125-1

Phenotype: photoreceptor inner segment layer
Layer of the retina composed of the inner segments of the photoreceptor cells.
Identifier: ZFA:0001465
Synonyms: photoreceptor inner segment layers
Parent terms: is a anatomical entity; is a portion of tissue; part of retinal photoreceptor layer
